Organism: Homo sapiens
Source: DisGeNET, all sources
Class: Finding

Score 0.1 to 0.3 (18):
- SLC25A4 (solute carrier family 25 member 4)
- CA5A (carbonic anhydrase 5A)
- LAMA2 (laminin subunit alpha 2)
- POLG (DNA polymerase gamma, catalytic subunit)
- TTN (titin)
- DYSF (dysferlin)
- CYTH3 (cytohesin 3)
- CELSR1 (cadherin EGF LAG seven-pass G-type receptor 1)
- POLG2 (DNA polymerase gamma 2, accessory subunit)
- RRM2B (ribonucleotide reductase regulatory TP53 inducible subunit M2B)
- TWNK (twinkle mtDNA helicase)
- ANKS1B (ankyrin repeat and sterile alpha motif domain containing 1B)
- CPNE5 (copine 5)
- PPCS (phosphopantothenoylcysteine synthetase)
- NUBPL (NUBP iron-sulfur cluster assembly factor, mitochondrial)
- C1orf21 (chromosome 1 open reading frame 21)
- CFAP418-AS1 (CFAP418 antisense RNA 1)
- LINC01782 (long independently transcribed non-coding RNA 1782)

Disease: Reduced ejection fraction
UMLS: C4022792
